Porins
Homo sapiens, HGNC gene groups

Membrane protein which in a multimeric form constitutes a water-filled transmembrane channel (a pore). This pore allows the passage of ions and numerous other, non-specific molecules through the membrane. Found in the mitochondrial and plastid outer membrane of eukaryotes, in many Gram-negative bacteria, at least some Corynebacterineae, archaea and in sea anemones.

Identifier: HGNC group 304
Parent terms: subgroup of Ion channels by channel type
Child terms with annotated genes: Aquaporins (AQP) (14); Voltage dependent anion channels (VDAC) (3)

Aquaporins (AQP) (14):
- AQP11 (aquaporin 11)
- AQP2 (aquaporin 2)
- AQP12B (aquaporin 12B)
- AQP1 (aquaporin 1 (Colton blood group))
- AQP5 (aquaporin 5)
- AQP4 (aquaporin 4)
- AQP3 (aquaporin 3 (Gill blood group))
- AQP12A (aquaporin 12A)
- AQP9 (aquaporin 9)
- AQP7 (aquaporin 7)
- AQP10 (aquaporin 10)
- AQP6 (aquaporin 6)
- AQP8 (aquaporin 8)
- MIP (major intrinsic protein of lens fiber)

Voltage dependent anion channels (VDAC) (3):
- VDAC1 (voltage dependent anion channel 1)
- VDAC2 (voltage dependent anion channel 2)
- VDAC3 (voltage dependent anion channel 3)
